# Melnick-Needles syndrome

Organism: Rattus norvegicus
Source: Rat Genome Database disease ontology annotations
Evidence codes: ISO sequence orthology

An otopalatodigital syndrome spectrum disorder characterized by short stature, facial dysmorphism, osseous abnormalities involving the majority of the axial and appendicular skeleton resulting in impaired speech and masticatory problems that has material basis in heterozygous or hemizygous mutation in the FLNA gene on chromosome Xq28.

Genes annotated directly (1):
- Flna (filamin A): ISO from OMIM; ISO from ClinVar PMID:10982489

Identifier: DOID:0111788
Synonyms: Melnick Needles Osteodysplasty; MNS; Osteodysplasty of Melnick and Needles
Parent terms: is a X-linked monogenic disease; is a otopalatodigital syndrome spectrum disorder
